GATAD1 (GATA zinc finger domain containing 1) (part 1 of 3)
Homo sapiens, TFLink, small- and large-scale evidence

Targets (9734):
ZBTB26, MARCHF8, FIGNL1, GNPDA1, TRAPPC2L, CLDN12, DDX19A, DTL, FER, KCTD3, MITF, SIX2, KDM4D, SEC14L5, POLR1H, RBFA, TRIM47, YTHDF2, RIF1, ACOT7, DDX18, CAPN15, C11orf65, ZNF354A, C1orf122,
B2M, SNX1, RAD23B, DAXX, MOB3C, RAVER1, ATF5, SEMA3B, FOSB, MCAT, SULT1A1, YPEL5, CFAP99, IFFO2, HSF2BP, SLCO4A1, PGP, SLC35D4, AARS2, CD163L1, ZCCHC10, CCDC97, POMZP3, SLC25A13, NAV2,
LEPR, IL1RAP, SLC25A51, PC, ZNF333, TMEM268, GTSE1, SNX33, ZFAND6, NUP43, DCAF1, LRFN3, POFUT2, HSDL1, PRR14L, RAB2B, RWDD3, FLNB, ETAA1, PHKB, BRSK1, KANSL3, C2orf92, SACK1G, PPP1R12B,
ZNF865, MOSMO, HELZ, NCOA6, MRRF, EID2, GSTA4, PTPRN, IGSF23, IFT22, GGCX, SF1, MAN1B1, SMS, GPBP1L1, GTF2H4, TRPC4AP, NSMCE2, TEN1, PLCD3, STIP1, MTHFSD, RUBCN, COG8, CARD10,
SARS1, SLC38A6, MAP3K3, APOC4, TMBIM6, LRP6, AHCYL2, NKPD1, PIEZO2, FDX2, CCDC91, WASF2, SYNGR2, BMF, AIFM2, SARNP, GPATCH4, GLRX, TTC33, MTR, LRRD1, GMPR2, SPDL1, RPS24, SSB,
COPS5, MMRN2, COG4, DNMT3B, PSMB1, PGBD1, PIWIL4, ANKAR, TOMM22, COX7A2L, C22orf39, PLEC, IRAK1BP1, PPIE, ARID5A, RALGAPB, OSTF1, CARS1, RPS28, EBP, PLEKHG2, RDH10, FOXRED1, SART1, PLPP5,
EXO5, PDCL, SGK1, CCDC107, SERTAD1, ACTR6, CMSS1, CYP4V2, MASTL, TFEB, GEMIN6, PRIM1, CMC2, ICAM5, AAGAB, INTS3, TOMM20, TEDC2, ZBED11, DSG2, SLC9A8, CARM1, AKAP17A, COA8, RRP1,
RIBC1, PPARG, ATF1, GGT6, UQCC2, NR3C1, CDKN2D, ECSIT, XRCC4, CDAN1, SNX3, MSH2, SSX2IP, TMED10, TENT5A, CAMTA1, MED10, NDUFV3, PNKP, SNAI1, GTF3C1, EDF1, TXNRD1, TMEM254, PAPSS1,
KLHDC2, ALOXE3, DENND6B, PFAS, RBM48, RUSF1, CPNE1, SLC25A53, SIRT6, SPATA6L, CFAP68, MOSPD3, UCHL3, PLPP7, MAP1LC3B, DNMT3A, RBCK1, STN1, RSL24D1, LOC102724560, MAD1L1, CARF, LGMN, CCNB1, ANKRD31,
ORC2, SYNM, VPS4A, POLE2, INTU, CTSV, ANP32E, ACP2, OSBPL8, NME6, DDX54, PKMYT1, ITPRIPL2, PRODH2, AGFG2, IPO4, CD79A, SLC41A2, DPY19L3, SMC4, LCK, NR2C1, NSUN4, COQ6, SLC45A4,
SLC27A5, NCR3LG1, HNRNPUL2-BSCL2, GSK3A, SECISBP2L, ZNF256, ZHX1, MTCH2, AAMP, ATP6V1B2, MIER3, DNAAF4, CASP9, ZNF121, YBEY, SIL1, RPL8, WDR81, PSME3IP1, PDZD11, ECE1, ZNF195, TRIB3, ANKEF1, RAF1,
POLB, STK3, TTK, DCPH1, ATG4C, UEVLD, SECTM1, SLC6A9, RABL3, ATP6V1G2, ARHGEF16, CDC50A, SSUH2, BIN1, PDE12, MAPK11, GNAI1, MAPKAPK3, FAM216A, WDR37, CCNO, LYPD5, TARS1, PYROXD2, PYROXD1,
GOPC, CSTB, BCL2L11, DIS3, FBXO24, RMI2, DONSON, ALAD, PHF5A, RPA2, IFT172, DEF6, RBM45, ERI1, CCNI, MITD1, SYNCRIP, ZC3H13, CDC42SE2, SMIM29, ARMC2, HMGN4, MEST, ORMDL2, AFG2A,
GSN, RUNDC3A, C3orf38, RPF2, ZNF468, ATP1B1, CRYBG1, CYREN, ELP1, CTU2, ARHGAP29, EP400, ARHGAP26, HSPBP1, SLC35F1, ARHGEF2, NFATC3, ZNF84, MYEF2, SAXO1, TCTN1, UTP15, ADGRA3, TBC1D1, H2AC18,
SKA3, PHB1, COMMD6, PRELID3A, LSR, NUDT6, CKS2, XPO7, ABCA3, CHURC1-FNTB, ANXA11, MAP4K1, GABPB1, SMARCD1, PTK6, MSRA, MORN2, PIK3IP1, GRM2, CRACR2B, RTEL1, RHBDD1, AP4S1, CFL1, ZRANB2,
PFKM, EAF1, CERCAM, COMMD5, WDR47, WASHC2A, CADPS, CD19, B4GALT6, HAUS2, KDM1B, APOO, LRWD1, ATAD2, ATP5PD, SREBF1, TGS1, ESPN, COG3, TFPI, HUWE1, MRPL24, NR2F2, SLC25A28, CALD1,
ELK3, PGBD5, KMT2B, TYRO3, LZTFL1, COPS9, ST6GAL1, MTCP1, GTF3C4, DGAT1, LOC102724159, NARF, HLCS, NUP155, EIF2AK2, RAD23A, RHOC, PISD, QSOX1, LYRM1, ID3, MYPN, BCL9, SLC1A4, DHRS1,
MKRN3, CNBD2, PLSCR1, PWWP3A, ZNF823, GDF15, TROAP, MAPK8IP2, MOB3B, EFCAB14, LTN1, BSCL2, GRPEL2, PNPLA6, CAD, WDR76, UNC50, TLL2, LIG4, DDX28, ATP6V0D1, TEX38, TMCO1, BTG3, TRMT61B,
KCTD11, ATXN1, ANAPC11, MSRB2, DHRS4, POP7, CNKSR1, HRG, FLYWCH2, ASIC1, RBKS, BNIP2, GGT7, PHF12, COPS4, KLF10, TUBA4A, ERCC6L2, IFT56, TBC1D22A, PTBP3, YIPF5, SLC8B1, PSMB6, CDV3,
MTSS2, FAS, HSD17B12, HK2, CACUL1, ELOC, PLPP1, ZMYM1, C17orf100, SLC7A6OS, NICN1, GET4, ZNF264, SMIM12, MCF2L, ST20, KIF2A, FAM222A, CRNKL1, NFS1, ZNF292, DLG2, SUOX, SLC27A1, PHLDB3,
KHNYN, GCA, NHP2, LLGL1, ICAM1, CDC42BPA, SHROOM1, DCAF10, PRPF18, WDR38, DUSP28, KRT80, FBXO22, PNRC2, THEM6, DYNLT2B, GNS, MPHOSPH6, C11orf24, DDX56, TMEM14B, TTC27, CRTC2, CLPP, SERPINH1,
LYSMD4, DCLRE1B, R3HCC1, VPS11, IKZF5, PANK1, ZNF780B, KBTBD6, MEF2D, IARS2, KCNMB4, PITHD1, INSR, ZZZ3, SCML1, RC3H1, GNE, HDAC6, SLC38A10, GFI1B, PINLYP, SELENOM, EIF2D, NDC80, VPS72,
EFHC1, KDM4A, HOXA13, ZNF670-ZNF695, UBR7, CD8A, GMEB2, KLB, BOLA1, SAV1, SOCS4, CIZ1, B4GALT2, GDF9, SELENOK, SHTN1, KGD4, KHSRP, MACROD1, RAB12, AP5M1, GLMP, MORN1, NDUFS6, CUL5,
OXR1, HERC5, ADAMTSL5, CYP2S1, CCT7, GCAT, NBPF1, FYCO1, MED29, GALNS, OSBPL7, ZNF670, GAK, EBNA1BP2, USP15, UBR4, MVK, HAPLN1, CHCHD2, IL23A, RNF139, CHTOP, STAT3, ATRIP, ZNF212,
CAVIN3, AP2S1, YAE1, TRAPPC11, TMEM94, CYRIB, SNX25, TBC1D8B, TATDN3, SYNJ1, ZC3H7A, TINF2, DYNC1I2, CLCN3, DHX57, OXA1L, CAP1, ABR, BOP1, RALGDS, THOC5, MAPK6, PPP2R5A, PBDC1, HEMK1,
ZNF678, C16orf95, CLASP1, ZDHHC3, U2SURP, CFDP1, KAT6B, NFIC, SLPI, ELAC1, PLEKHB1, SRSF6, WDR70, EFNB1, GLT8D2, OSBP, GAPDH, ZC3H11A, PRMT5, CD70, SLC7A11, CENPH, CPLANE2, MARCHF9, ZDHHC9,
OSTM1, MPC1, TRIML2, SHLD1, REV3L, TMEM203, PLS3, RABAC1, SUN1, PTEN, MTRFR, WASHC5, UBE2I, TNFRSF14, GATB, ERH, MMADHC, SUMO2, GNG4, TMEM25, TRMO, RPUSD2, TMEM165, TICAM2, ADAM11,
NUP153, UQCR11, ZNF641, MYBBP1A, ZNF263, SETMAR, PPP1R12C, BRMS1L, AGAP2, STRAP, BACE1, TBCK, PDSS2, GLOD4, BRCA1, TYW2, POTEF, CFAP418, ARV1, LRRC46, CCNK, PFDN2, BRK1, CSRNP1, TMOD3,
TKT, ARHGEF1, ARL2BP, ALDH3A1, ST6GALNAC4, TMEM14C, STK36, KCTD14, GATA2, DNAJC5, PIK3R4, STRN3, NIFK, ZNF629, EIF3H, NDUFAB1, PPP6R3, C1orf52, PAF1, TSR2, POGK, MAP3K6, FSIP2, NEU3, ALKBH3,
RBM25, LTBR, GCFC2, NDUFAF6, MACO1, MRPL10, TBC1D24, GRAMD2B, CFAP43, ZNF628, SENP3, C4orf36, TEX264, SSH2, MLLT1, UTP6, POLG, MAGED1, MUC1, PDCD6IP, RWDD1, ETFB, HNRNPD, C16orf46, ACSF2,
WDR6, IMMT, HSPA1L, TCTN2, RBM10, OXTR, CBY1, ATG16L1, ARFGAP2, IMP3, ZNF664, XPO6, SMIM10L1, ZNF768, DUSP12, ZNF34, HACD1, MEX3D, CELSR1, CENPQ, AAAS, LARP1, TNFRSF10A, DCUN1D3, CCDC171,
PPP1R1C, AIF1, RP9, SLCO2B1, ATP5PF, URM1, RAB3GAP2, WDR54, SLC35B3, SCRN3, GNAL, THAP1, TMEM160, NUDT15, KDM3B, AUH, CGB2, ATRX, PHF6, DIS3L2, ATG101, PLK2, PJA2, CERS4, MAFA,
GATD3B, HLTF, F12, LSM14A, TM4SF1, KLHL22, TYW1, CALU, PTRH2, MGAT4A, PLRG1, ARL2, RAB31, ZNF510, PRDM4, RBM19, E2F4, EXD3, NCAPD3, SPRTN, ATL1, TNFRSF10D, PINK1, TNFSF9, OPTN,
NEDD8, SEMA3G, AFG2B, DCTN6, CYP4F11, STXBP3, NOTCH2NLA, ATP5MC3, DMWD, ABHD11, KLHL27, YIPF7, DCP1A, CLCN6, H2BC5, FCHO2, RPEL1, NT5E, DUSP16, GNB1, PTPN11, ATAD2B, ZNF180, ZKSCAN2, PAPPA,
EIF2S3, PIN1, INTS9, BCL2L13, ACKR2, APOBEC3B, UQCRC1, ZNF316, WDR55, CCNE2, ASDURF, NCKAP1, IWS1, ADAM15, HELZ2, WDHD1, FAM193A, ETFRF1, GUK1, DIMT1, OSBPL3, ATG4D, LYNX1, SFT2D2, H2BC15,
RPS27, MED27, CYB561D2, ZNF682, STRADB, UBTD2, ANKRD39, ABCD1, FHIP1B, HPS4, POLL, GSR, CNN3, TNS1, LARP7, ZNF107, DCUN1D4, CD2AP, FUOM, TNFSF4, DERA, PHYH, DNAJC3, WDR19, SLC25A20,
ZNF143, TRMU, FBXL12, FAM20A, STK11, C1orf105, C12orf57, SPMIP6, ATRN, PTPRS, PGAM1, POLR3GL, LNPK, NELFB, MTHFD2L, ATP5PB, FAM227B, PIGO, PDCD2, SLC35D1, TECR, MYCBP2, NUP133, DNAJC11, CSTF2,
QNG1, ODAD4, MRPS16, CIP2A, SLC2A11, NDUFS4, GRK3, ALKBH6, C5orf24, SF3B1, CRB1, ANKRD13C, CEP44, SETD1A, EEF2KMT, MALSU1, LRMDA, EIF5B, PCYT2, TXNDC11, NAA16, TRNP1, HOXA4, C5AR1, NDUFA8,
ATP5MF-PTCD1, FIS1, GINS3, SHB, EIF5A2, BRD7, CCDC7, C8orf76, MRPS33, SERPINF1, TRAK2, BBS12, LMNB2, ZNF274, SMARCA5, PPL, ACTRT3, ARID2, GRB2, PTP4A1, LSM2, SLC43A2, CDIPT, TRIM35, MOK,
ENAH, BLTP1, RSF1, DNAJC18, ORC4, GINS4, PSMD11, KICS2, THOC2, DNAAF3, MAGEF1, SEC62, BFAR, FAM89B, VMA21, ATP6V1E2, UBQLN1, DNAJC8, KCTD21, TRIM8, RHEB, PLK3, ACAD8, SH3GLB1, MBD3L1,
ATP13A1, DDIT4, RAG1, LRP12, PARK7, FGFR1, NDUFAF2, SKA1, MTMR12, FASTKD1, KDM2A, TMEM183A, HPS3, CFAP61, MRPL14, VWC2L, NOLC1, TMEM198, FCSK, ABCB10, TRPT1, SRGAP3, CCNH, UAP1, BLM,
ZFP82, ACSL3, SOX18, R3HDM2, SCN4B, HEATR3, TEX14, CLOCK, NIPA2, DNMT1, MCM3AP, VCP, RPAP3, CRIPTO, TRMT10A, VRK3, FOXA3, S100A10, UBC, APBB2, ZNF189, RBM26, KDM4B, NR2F6, FBXO36,
PRR3, CDIN1, ERLEC1, TMEM143, COMMD7, ZBTB42, MARCHF5, NIPSNAP3A, SLC39A9, CYB5D1, P3H4, ANKRD34A, C1QTNF1, COQ3, NDUFA10, PSMD3, THAP3, PURA, ELP2, RAMAC, GCGR, PKP4, MZT2B, TIMM17A, MRPS26,
SAR1A, TMEM141, TUT7, SIN3A, TNRC18, DOCK7, NABP2, URB1, KMT2E, WNK1, INTS10, RTN4, KRR1, ZBED8L, OGFR, SRP9, MOCS3, GPRC5C, MTOR, MRPL41, MARCHF10, PDXP, SLC35A2, HERPUD1, UROD,
TAF8, NUDCD1, MRPL54, SULT6B1, R3HCC1L, SET, NCAPH, PRDM10, DDX3Y, EBF4, ZBTB49, SMARCAL1, NEURL4, SCAND1, CKAP2, EZR, TAF2, DHX35, NCBP2, LARGE1, FAM9B, WDR1, LDB1, RFX2, BEND6,
TICAM1, MRPL50, ZNF668, VPS37B, ZNHIT2, ZNF420, SCAMP2, CHRNA9, LIAS, CDCA2, SNRNP200, PPP1R37, PCGF6, USP22, LNX2, PYCR1, PEX2, SCAI, MTHFD1L, FBXO31, DDX50, POFUT1, HSPA8, LPIN2, TRIP13,
PLXND1, DGCR8, MTO1, RAB28, TMEM43, KCNK12, RPL24, ZNF79, CENPI, DBF4, WBP2, GAA, ENTREP3, DBP, SAP30, BORA, FBXO4, BRAP, SEC22C, MAGOHB, TUBB2A, STK17A, CEP162, GTPBP6, ATG9A,
FBXL14, DYNC1LI1, TGFBR3, SELENOF, SPRING, DCTN1, UBE2M, CD276, SLC5A2, RPL32, ARMCX6, AK2, PXYLP1, SLC35B4, CYB561, TNFAIP1, NSUN2, KIF16B, MME, RPS18, SP8, MED24, ERLIN1, AMZ2, MTRR,
LOX, TMC1, ARF6, CHPF, ZNF133, PRRC2C, ITIH3, ANKHD1-EIF4EBP3, PIGU, NKAP, DBT, ETV2, CAGE1, CNOT8, PCGF2, UGT2B7, ZSCAN9, KLHDC1, IREB2, RPS6KC1, ESPL1, POLM, TPK1, TAF1A, FAM86C1P,
ABCC3, SDHD, CCDC106, ADGRE3, SEC23IP, RPL7A, CETN2, FARP1, SEMA6A, RAB5IF, ARF5, SPC25, MYL12B, TRMT61A, LRRC9, SLC25A45, KNOP1, CHCHD7, GFUS, AP3B2, ABHD8, PLCD1, SAMD13, HOOK1, CRY2,
LYRM9, RPS9, KCNQ2, EIF2B3, TUSC2, VAMP8, RGMB, MYO10, IPMK, RTCB, CDC23, AIMP1, IFITM2, C12orf76, HSP90AB1, CUL4A, TRABD, GCDH, ACSL1, HSCB, MED28, EXOC2, PSTK, SLC25A10, BUB1,
SRRM5, ZNF91, HNRNPL, TOMM40, SNIP1, POLE3, SNX27, ALG11, NEK9, NYAP1, TOP2B, CHCHD3, HNRNPK, ACBD7, BTBD10, SMG6, S100A2, KPNB1, ATP5MK, TBL1X, SLC5A10, TRIM33, DUS2, UROS, ANAPC7,
CCDC192, UBE2F-SCLY, MRPL42, HSPBAP1, ZFP36L2, NFX1, FABP1, LAMP2, GTF3C5, ENOX2, CDIP1, UPF1, PPARD, HTD2, STARD9, SAP30BP, ATP6V1F, GTF2A1, C6orf120, MB21D2, AIDA, CIDEC, POP1, AK6, FRMD8,
DCUN1D1, PRAME, DENND3, AP2B1, TDG, LSM12, JAML, CWF19L2, ACOX2, PSAP, TMEM132A, PPP1R15A, EFCAB5, TUT1, OSER1, CCT5, RELT, TARBP2, PEX10, APRT, ZDHHC6, MPHOSPH9, CHD2, ERCC4, MIS12,
ZNF491, NAGPA, PPP1R3F, WDR93, AP3D1, UBL5, NES, NFE2L1, PHLDA3, AKIRIN2, SSR2, OGG1, KLRK1, ZNF654, KDM5D, NARS1, CSAD, EPPK1, COLGALT1, ZNF230, IDI1, PCSK6, MED19, USP53, MTG2,
TOMM70, TMEM191C, ACSL6, PIGN, SEC61B, PIERCE1, SPAG5, NACC1, PPIH, ZNF585A, ACTN3, CFAP52, COPZ1, ZC3H15, KAT7, PUM1, C11orf16, PRICKLE3, TMEM151A, FAM76B, UBAP2L, QTRT1, PTPN23, NCOA3, SPRYD7,
PMPCB, RABGGTB, PPFIA3, MRPS18C, PI4KA, PDE4D, CAMK2G, HNRNPH3, PUS7L, RNF40, PIM1, CNIH4, AFG3L2, SKIL, GNB1L, ZNF324B, FGFR1OP2, RPS6KA5, MIGA2, DOCK4, ZNF490, NIPSNAP3B, MRPL1, MTREX, CDH23,
AP1G2, TMEM167A, BAHD1, PGRMC2, USP2, STARD7, TUBGCP6, MYO1E, HSPH1, FAN1, CENPBD1P, AASS, TBC1D10B, ZNF383, POLR2D, BIRC2, TMED3, PIK3R3, PLK1, ITK, SLC2A8, CRAT, CACFD1, SDE2, TRAP1,
CDKN2B, COPA, CDCA3, CIAO2B, EXTL1, WDR5B, ACTR8, EEPD1, DDX24, LNP1, IGHMBP2, TMTC2, POLA1, LZTR1, SLU7, DNASE1, CHM, RNF151, ELP5, AAK1, COMMD8, YLPM1, DHX34, IQCC, NRM,
SAP130, ARHGEF39, MRPL20, STAG2, TMEM209, LGALS1, TNFRSF19, UFC1, GARNL3, ZNF280D, RHOJ, SP4, VPS35L, FAM91A1, SERPINB8, ISG20L2, CFAP97D1, USP16, STK38, ZNF174, TMEM169, BRI3, KCTD9, ALKBH1, ANKRD20A4P,
NECTIN2, CCN1, NLRC5, VPS13B, STAG3, ATP5PO, NDC1, SSU72, JPH2, SHC1, RPL35A, NLE1, BOD1, SNRPF, PSMA4, CEBPA, ARL14EP, RHOT2, FKBP15, GET3, CXCL17, ATP2B1, GTF2I, GLB1L, SPTBN1,
PET100, SMIM26, ZNF843, LURAP1L, ASGR2, PRMT3, CYTH2, LRP10, SLC12A2, ZBED6, PPM1L, TM9SF4, NT5DC3, SHC4, GUCA2A, EEF1E1, LASP1, YWHAE, COL12A1, PPP4C, FANCE, ZMAT3, RBM18, RBM6, PPP5D1P,
RRAS2, SFPQ, CPTP, THNSL1, CCDC92, NUTF2, RAB26, NACC2, E2F8, COX7A2, PTER, BCL7C, RGPD8, ANAPC10, PNP, TM9SF1, INF2, MARCHF4, CDK16, NT5DC4, RPL3, APOOL, FHIP2A, TMEM222, C1S,
IMP4, SYTL1, RNF126, LLPH, NHLRC1, PROZ, SLC44A4, FITM1, PAPOLG, NFIL3, SNAPC3, TIMM13, ZNF764, SEMA4F, TMC6, TAX1BP1, DPH1, SLC67A2, RAB9A, ALKBH8, DHRSX, WDR83OS, CHD3, PIH1D2, SLC20A1,
ATAD1, SLC25A46, C11orf97, EFR3B, DENND4C, FIBP, ACOX1, SAXO6, CLHC1, OLR1, KIF15, ZNF606, CDCA7L, TSLIG3A, SMAGP, ETS2, RCAN3, STOML1, CLK2, GART, TP53BP1, CDC20, SEC61A1, FCHSD2, MYC,
AFF4, IPO7, WDR36, ERG28, CNPPD1, BUD23, MANBAL, HOXC10, TBC1D13, ZNF460, ZNF607, ANKMY2, DISP2, SNRPD1, PWP2, AASDH, PDK2, ZNF90, CTCF, SPEF2, LGR4, SPAST, MTHFD2, MICU3, NPHP1,
TSHZ1, XPR1, MYNN, NPM1, SIPA1L3, SRFBP1, MDN1, ZGPAT, C1D, VMA22, HPD, IL17RC, PRLR, TMBIM4, ENSA, FAM131A, TRIM11, RCC2, FAM117B, ZNF568, PAAF1, GMPPA, AXDND1, ARPC2, BATF3,
LIN37, TMCO6, FGF8, TENM3, SRCAP, NAT8, FBXO6, MRGBP, ANKRD2, NEK10, THEM4, IBTK, BIN3, PIGA, HNRNPC, FNDC3B, ARID1A, UHMK1, USP7, PET117, DEDD, TAFA2, UBA6, USP47, PANX1,
PEPD, ACYP2, KPNA6, FUNDC1, PIGS, SDF2L1, TF, UTP20, PROSER1, C8orf82, DNAJA1, ACAD9, ACTR5, LYSMD3, TTC7A, RPL30, ABCC11, SYN1, CYP20A1, CD300LG, BAZ2B, MRPS15, SMYD5, ACTR1B, BLOC1S3,
CXorf38, MRPL16, SLC16A5, USP9X, TMEM42, HAUS8, A2M, CNTD1, TMEM161B, LYPD3, METAP1, PLEKHG3, TMCO2, H1-0, SYNGR4, FBXO3, ZDHHC7, EIF3B, UBA52, SPACA5, FN3KRP, BANP, MOV10L1, HSF4, INO80B-WBP1,
RASGRF1, ABI2, ZNF319, GTF2E1, BCKDHB, DRC12, CEP76, OR6V1, TSSK4, TIAL1, FUT8, ZNF792, RXRB, RAB35, CBX2, NDUFS3, PDHA1, HNRNPA0, STEAP4, ZNF397, HNRNPDL, RBMS1, INPP5E, NCOA2, ULK4,
PEX11A, KIFC1, PSMD12, TIPIN, ZNF829, SPSB2, NCMAP, UBE3A, THADA, HSD17B10, MYCL, SMIM20, CPT1B, MROH8, CSTPP1, HSPB6, ZFYVE28, RNF25, PPIB, SQLE, TGFBR2, TRMT13, BRPF1, ATP8B2, NFIA,
CHN2, MAN1A2, CCDC38, ATP6V0E1, NKRF, CASP2, TMED5, TMEM101, NDUFA13, TTC9C, MBD2, MYO9B, BMP1, YTHDC1, EIF2A, LAPTM4B, HARS1, DNAJC19, TACC1, TSPYL1, NOX5, CLIC1, CIRSR, HECTD3, WDR45B,
AHCTF1, SMDT1, NDUFAF8, HOXC5, RBIS, TOM1L2, SEMA7A, E2F5, KLHL23, ZNF598, DDO, SLC25A44, KIDINS220, AAR2, AKAP1, TRAPPC8, PRPF6, ARMC1, BANF1, CCDC28A, IRF2BPL, LRPAP1, ATPAF1, DCLRE1A, ATP13A2,
DPM1, GOLGA5, TDP2, PRKCG, COMMD2, ARHGEF18, TPM1, KIAA1191, TSNARE1, SLC25A6, SDHB, ZEB1, TSPAN1, PLEKHA3, ZNF384, PPP1R13B, FAM162A, HIRIP3, PDCD2L, TMEM106B, FBXW11, U2AF1L4, PEF1, ZSCAN20, CCDC68,
CD22, UBQLN4, LIMA1, OXNAD1, RABEPK, MLST8, SMPD1, CEP290, SUDS3, HRH1, STPG2, MOB4, TSPAN17, ERO1A, HMMR, RAB3GAP1, KIF1B, TAF10, TST, SUPT4H1, C22orf46P, ADRM1, LTV1, MED6, AP3M1,
BAX, RPP40, ZCWPW1, LIG1, ZZEF1, ZNF41, BTK, NUDT1, THUMPD1, C18orf21, ANKRD17, RPS19BP1, DNAAF5, ZNF280B, GSTM4, CTDSP1, TAOK1, SIK2, BBS10, ZNF589, DEPDC1, CASP8, LRRC47, SH3TC1, ARPC4,
CPSF1, FAM199X, DPP8, ABCC2, C6orf47, SFT2D1, PDE4A, EVI5L, SYNJ2BP, KANSL1L, EFTUD2, PPP3CA, ZNF185, BIVM, YJU2B, RING1, TRIM23, SRSF2, BCAR3, POU4F1, KLLN, PCNT, EPB41L5, PIF1, SDCBP2,
DSTYK, RRM1, NECTIN1, FDXR, PPP1R7, CBFA2T2, TTC39C, GUF1, TRIM39, CDC42EP2, CNPY2, RIOK1, MAST1, CCDC144NL, GPANK1, ZNF407, C9orf78, PNO1, LRRC41, ARPC1A, RCN2, AURKAIP1, TAF3, PDS5B, TTI1,
EIF3F, RNF114, UQCRC2, NRSN2, CC2D2A, TMTC4, CBX3, TK1, FAM156A, ATP7B, MRPL13, RMDN2, CUL2, NUP98, ZNF775, PTK2B, TYK2, SCG2, DNAJB6, NHLRC3, MGST2, TAF1, PTCD3, SH3BGR, ZNF649,
PSMD8, GOLT1B, ABCA4, RWDD4, TXLNG, NBEA, HNRNPU, EOLA1, RBL2, CS, P4HB, SECISBP2, NAPA, PDHB, SMARCC1, POP5, SLC40A1, DDAH2, BLOC1S5, VARS2, RSPRY1, TMEM177, CLDN6, TLCD3B, ENY2,
ATP6V1A, BTBD2, LANCL2, RNF208, PRXL2A, RNF146, SLC2A3, DELE1, DAGLB, ATF7-NPFF, HAMP, MRPL33, ZNF26, EPS15, MRPL53, ARL16, COG2, SEMA4G, ZNF625, MMS19, FBXO27, KLHL9, PSG8, CYCS, TEX22,
NPLOC4, MEOX1, PGAP1, PEBP1, PPP2CB, BORCS7, FMO5, FICD, CA5A, CTPS1, ZFAT, RNASEH2C, COA1, GRK6, TAF4, NEIL1, LHX6, PIK3CA, GZF1, RPS6, ZUP1, LRRC59, CCT6A, H3C1, EXOC3L1,
ZFPL1, DUSP2, C18orf32, LONRF3, SIRT4, KBTBD4, SETDB1, MYD88, TRABD2B, TSPAN3, GOLGA8A, KCTD16, CPA4, RSRP1, PCMTD2, H6PD, CLN8, ADSL, MTA3, ZW10, RBM34, CNOT2, ETV4, NFAT5, ATF7IP2,
LRRC45, DPM2, NSMCE3, FAM182B, LEF1, MAX, ANO5, CCAR1, GRK2, CSNK1G2, C2CD2L, NQO1, CAMSAP2, ARID4A, ZNF81, CPAP, RNF6, CEP78, NOP53, SMAP2, NFKBIL1, BLZF1, APP, HSP90AA1, MDC1,
SLC17A9, PDLIM2, RUFY2, UHRF1, TVP23B, ERLIN2, RAP1GAP, P4HA1, GLRX5, SCG3, PRKAB1, TOM1L1, NRN1L, RILPL2, CEP152, HOOK2, CARNMT1, ZNF655, PSRC1, CRELD2, OXCT1, GATAD1, P2RY6, PITPNM1, TONSL,
NDUFB5, SLC25A23, RBM4B, NFIB, BBC3, PLEKHA1, REX1BD, B3GNT3, PPRC1, SLC39A3, RHEBL1, AP1B1, CHTF8, HIP1, CDPF1, BLOC1S6, ING2, HMGB1, OCC1, MEIS1, RPL36A, TENT4A, AGMAT, TUBGCP2, GRM1,
COX16, MAVS, ELL, HIPK1, SMOX, PTP4A2, RNASEH1, AMMECR1L, ZNF646, LARS2, PGM2L1, DMAP1, SOCS2, RHOT1, GGPS1, MYL5, RTKN2, DKFZp434P228, BCL2L1, TRAM1, BLOC1S5-TXNDC5, CDC42SE1, CCDC157, PITX3, MRPS23,
ZBTB10, ACTN1, MAP2K1, CDC6, ITGA5, PACRG, JSRP1, ZNF555, SAFB, PRP4K, NEDD1, ZNF891, ZNF57, DUSP14, WDR53, PRDM15, OTUD7B, SUCLG2, ZNF821, AKAP10, CCDC82, USP42, TBC1D19, XRRA1, PAXIP1,
TSEN2, GOSR1, DDAH1, HDLBP, TMEM45A, DHRS7B, CDK5RAP2, CALB1, SHMT1, TMEM267, HOMEZ, NASP, BOD1L1, ERAL1, ZNF529, DPH5, KLHDC3, LRRC8E, TINCR, PPP3CB, QKI, PARG, LSM10, TMEM182, UNC13D,
RESP18, CPB2, SREK1, ZNF675, MGME1, MUL1, EPS8L1, NOL8, LMNB1, GPR162, PPP1R11, UHRF2, TJAP1, NECAB3, PPP1CB, PDRG1, PPM1G, LUC7L3, PROCA1, SERINC5, DHRS12, ELN, GPX4, NCEH1, SPNS1,
SELENOI, TRIM37, TMCC3, TTC14, MRPL28, REXO5, EVA1B, BRME1, ZNF692, ILF2, HSPA5, TEX9, ETF1, SH3YL1, PCYT1A, TGFBI, TPM3, SPON2, TOP3B, CDC14A, ZKSCAN5, MBTPS2, RAD9B, STXBP4, RALGPS2,
C17orf113, NCOR2, HNRNPF, KRTDAP, CEP55, EIF4G2, DESI2, CCT4, SHCBP1, RNF41, NECAP1, TMSB10, HAX1, PTGR3, LMLN, FMNL1, INO80, ASXL1, ABRAXAS2, ZNF70, RAD17, ZNF674, DDX46, RABEP1, HERPUD2,
CA5B, C19orf73, PSCA, FAAP100, FAM111A, TMEM237, GNL2, TMED2, FAHD2A, SHLD2, SPIN2B, NUFIP1, IRX3, ENDOG, POLRMT, THBS3, FOS, ACTL6B, PRSS16, NRL, POMP, CDC42EP4, ZNF569, TBC1D15, NAA25,
KCTD18, UBE2W, METTL17, SEPTIN5, NT5C3A, MPC2, CUL7, PPIL3, BCAP31, PFDN4, SHOC2, QTGAL, TXNDC17, RPL10A, RRN3, C5orf63, CCDC127, CPT2, CISD1, MRPS2, STX3, PAFAH2, GNAQ, XAB2, NMD3,
VTN, EPM2A, EZH1, BCCIP, CYLD, PIWIL2, NDUFA2, RASSF3, RNF34, DDX52, FOXP4, PPIA, FOXJ3, PROX1, ATP2B4, NR6A1, RPUSD1, HS3ST2, MKRN2, EIF1AY, TOB2, SLC75A1, PCDHB13, ZBTB38, GATAD2A,
TRIM15, RPL7L1, COMMD3, INTS12, ARIH1, DNAH2, DYNLRB2, LRCH4, DCAF8, SLC10A7, MRPL12, NFKBIB, RIMKLB, DHX33, LAP3, CEP120, SPINT2, ESRRA, SNRNP70, CLMN, TMPO, PGF, FNIP2, IFT74, KHDRBS3,
SSBP4, GINM1, VGLL4, KDM4C, MPDU1, LMAN2L, SLC52A2, DYRK1A, DEPDC1B, PTGR2, TRAPPC4, IL6ST, TRAPPC13, SYNJ2BP-COX16, TP53, CA11, RPL23A, UBAP2, NR2C2AP, POLR2J, SEPTIN2, RLF, SIX5, FBXO30, PTGS2,
SCNN1G, WAS, SLC66A3, CALM1, TTC8, EPHA1, TSC22D4, POR, MRE11, ZNF878, CYB5R1, RPS6KB2, UBE2F, CELF6, PRRC1, PCTP, MED9, CCDC163, TRIM28, UBL3, GBA1, CXCL2, FASN, CDCA8, PI3,
ZFP91, OFD1, ZFP64, PTPRK, COX14, TNIP1, LRRC4C, BET1L, PPP1R9A, EIF3L, TIMM23, UNC45A, EGLN3, SWSAP1, TBC1D8, NIPAL3, ATP9B, CUTA, GAREM1, SLC51A, PDCD7, NEK7, ZFP1, RAD21, ELOVL7,
POLR1D, UNG, FERRY3, YWHAB, MRPL22, GSS, PACSIN2, DBI, ARFGAP3, ADAM17, AGO2, COLEC11, NDUFS8, RAB11A, PTBP1, SGTA, CDK11B, PNN, KLK2, POLD4, BRD8, ECE2, PHLPP1, CCNL1, EMD,
SLC25A17, DNAJC30, LCORL, GNL1, TRIM4, RNF43, CCDC86, AARS1, CDKN2A, EXT1, ZNF737, EEF1AKMT4, GTF3C2, SRPRA, PAFAH1B1, TERT, LPXN, USP8, PAXBP1, PCBP2, ALG14, PDLIM7, FBXL5, NUDT13, RIGI,
AARSD1, VSIR, POLD2, AP1S1, TAGLN2, SV2A, KCNG3, CREB3, COMT, FEM1A, TRMT1, NXPE3, CC2D2B, PFKFB4, SLC16A3, MGLL, ZNHIT6, RPL39, RMP64, RCOR2, ZC3HC1, CDK9, MGAT5, PATZ1, CDK5RAP3,
CRMP1, DIP2C-AS1, COMMD1, SPOCD1, PHF7, PUF60, KIF4A, ADNP, RAPGEF2, ZNF571, POLD3, TMEM63B, CHRNA4, SEC22A, UBXN2B, PPHLN1, JDP2, FDFT1, HSD11B1L, LAMTOR2, EIF1, SMPD4, SLC61A1, RMND5A, PPAN,
MDH1, FEN1, RBM38, SAT1, PAIP1, ENTR1, CPS1, EXOC6B, NANOS3, NME1, S100A1, THAP12, PXK, NELFA, SYS1-DBNDD2, TTLL9, ZNF552, RDX, ZKSCAN8, FMNL3, RALGAPA2, ZNF71, LRRC57, NDUFS2, VDAC1,
CIB2, TRIM3, SPIN3, TNFAIP3, PEX3, NNMT, HS1BP3, FZR1, NOXO1, MFSD1, RPL37A, PRNP, RPS3, TSEN54, DRC8, CCNY, PDCD5, KIF7, SLC31A2, TSGA10, ASB8, FNIP1, PHF23, ZMYM3, SGPP1,
MARS2, NCBP2AS2, SENP2, NUBPL, AKT2, RBAK-RBAKDN, CD2BP2, EMC2, TFAP2A, NDUFB3, IQCK, USF1, FIGN, NIPAL2, DNAJC16, FNDC3A, PEAK1, CTTNBP2NL, NUP107, SEMA6C, TOX4, EDNRA, PPP1CC, PTPDC1, FANCI,
ACIN1, MRPL36, SERTAD3, RNF19A, PRPF3, GOLGB1, USP48, AXIN2, PEX16, PALS1, COL1A1, CHMP1A, SANBR, IQGAP2, CTSD, CLASP2, ABHD14A-ACY1, EXD2, CAPS2, SRSF7, MAZ, PARP10, SNRPB, BAK1, SOX9,
NRDE2, UMPS, PGAP2, SLC12A8, KLHL36, TMLHE, ENKUR, CCDC71, ABHD15, ATP6V1C1, TMEM186, GADD45B, ASMTL, PEMT, ATG10, RNASEH2A, IQGAP3, PSMA1, ACOT13, CCT8, REEP4, WASHC3, RAB6A, PNKD, PEX14,
KLC4, TOR1B, ALDH1B1, TRMT10C, SF3A3, ZNF417, ROR1, PACC1, IL34, ARRB2, EIF4ENIF1, ZC3H7B, NFXL1, SERPINB1, IPO8, TTC1, SRBD1, EEF1B2, BRD3OS, ORC3, GOLPH3, GIPC1, HEXIM2, KANSL2, ZNG1A,
IFT81, ZFP41, LMBRD2, CYP1A1, LAMTOR3, KNSTRN, RPL9, TMF1, MED7, USF3, SEC23B, KLC2, RAB23, PLA2G15, TSKU, ADAMTSL2, VTI1B, ZNF184, MORF4L2, CCM2, ACVR1, GLCCI1, LIMK2, SCAP, TRAPPC6A,
MYL6B, CRBN, PRR12, ALDH3A2, FPGS, CSTF2T, TTC28, PSEN1, RFK, ZAR1L, VRK1, PALM, SH3BP4, EIF3K, SLC25A33, HTR1A, ARHGAP22, ANAPC2, BMERB1, TFR2, ZNF773, SMAP1, FOCAD, TSC22D2, VCF2,
CHIT1, ABHD18, NDUFA12, KIF20B, ZNF511, NAT14, TCIRG1, DUSP7, ZNF282, FBXO10, KATNBL1, KATNIP, TADA1, C2CD3, ELMOD2, BHLHE40, UQCRQ, EIF2B2, MINDY2, WBP11, JAK3, LEPROT, WDR13, SKP2, PRKRIP1,
NIT2, GTF3C6, CAMLG, TMED7, C1orf174, CEP63, UBR1, USH1G, RNASEK, TYW5, TBCCD1, LIAT1, CTDP1, C9orf43, PIM3, ANKHD1, PSMD10, NRG4, SCAF11, PCID2, DDOST, MARK4, DTX2, ZNF512B, ZNF142,
KIAA1143, LAMTOR5, TMEM41A, GPAA1, DENND2B, NUDT18, NPR3, GIGYF2, FBXO5, MKNK1, IFRD2, PHPT1, GPKOW, TMEM41B, AHSA1, ZNF480, MCM10, NDUFB10, PRKAG2, MED22, ZBTB17, NAA50, TYSND1, TMT1B, ENOPH1,
RPL17, CCZ1B, UTS2B, DNAJC14, MGAT1, DPH6, TRMT2A, ECH1, FAM114A2, HELQ, TBC1D5, PEX1, DDX51, JMJD4, ARSA, WDR18, AKAP3, GANC, ABCC6, MRM3, ELOF1, NOP16, ZCCHC18, SDF4, CEP20,
EFCAB11, HSP90B1, CERT1, DFFA, ZNF584, BASP1, SLX9, PPP2R3B, GNB2, GSKIP, KREMEN1, DPY19L4, MRPL46, PSMD2, HES1, CMC4, TMEM201, PDZK1IP1, RNMT, ATXN7L1, STEAP1, ZFC3H1, PI4K2A, MECR, AGGF1,
FLNA, TOR1A, VIL1, SLC71A1, SKP1, MEMO1, TARDBP, CPEB3, MIMS1, PSMB5, EIF4E2, ACBD3, ACTR2, HSPA13, UBAP1, ERRFI1, ITSN1, WARS1, ABCB7, KCTD2, ERCC5, AKR7A2, H1-10, MPZ, SLC66A2,
STAMBP, ZDHHC14, ABHD14A, PPP5C, SEC14L1, ZMYM2, EXOC3, CXADR, NDUFB7, SNTG1, UBOX5, RO60, TUSC1, USP19, PYURF, TNS2, ELAPOR1, NMRAL1, MTMR9, YARS2, PHETA1, ELF3, MTERF3, VPS18, ANTXR1,
DDX25, DNAJB5, IGLV6-57, IKBKG, AKR1A1, TRAF6, H2BC26, ICMT, LYRM4, DHX40, MPLKIP, FAXDC2, SPRY4, EDC4, TMEM170A, STK17B, PHACTR4, BMPR2, CHPF2, PPP1R9B, SLC34A3, RARA, SRI, RAD9A, IER5L,
DNAJC25-GNG10, LRP3, SPTY2D1, USO1, F10, ERCC3, UFD1, ZNF616, PPP1R21, UNK, NUDT4B, GGACT, AGTRAP, EBAG9, PTCD1, SNRNP35, PFDN1, ADNP2, ORC5, FOXS1, CEP112, PHYHIP, FAM161B, CCDC83, C9orf85,
PRRC2A, FBXL18, ITCH, HCN2, LRRC8B, NPC1L1, MTHFD1, ENDOV, RGP1, FXR1, SNAI2, SHH, DYNLT4, LYAR, CEP128, SLC9A6, ZMYM4, SCRN2, CNNM2, PLAA, APTX, FAM228B, ATP6V0C, CPD, MORC2,
ZBED4, SLIRP, MICAL1, SPATA4, RREB1, FAM20C, AGPAT5, TMEM245, DDI2, TAF7, RAD51, TTLL13, ECHDC2, ZNF235, REPS1, EMX1, FXR2, LARP4B, HADHA, SIRT2, CNNM3, MYLIP, ZNF169, SLC38A7, ZNF620,
TRIM56, CAPZA1, MAGED2, SWI5, FAM47E, GPX1, C1QTNF6, SIX1, SURF2, FAHD1, NFATC2IP, ZNF18, EZH2, ATP6V0B, WDR12, SPOPL, ACTB, RFESD, CDC25C, BCR, GPR137, MRM1, TIPARP, MAP4K4, PDE10A,
SMG7, PIGK, TM4SF5, PSME4, PCDH9, SP1, TAF13, RPGR, EXTL2, KALRN, ZNF484, DERL2, BTF3, ENO1, HNRNPLL, TYMP, ZNF219, PDS5A, BSG, SPATA17, FCGRT, UBE2L3, FRA10AC1, SRP68, TUBB4B,
NUCB1, ANLN, SYNDIG1L, ZNF30, FEM1B, ENTPD6, SLC25A39, RETSAT, PARP4, MED8, CFAP298, RARG, ABCG2, BOK, JPT2, GLI1, GIN1, TMEM82, PRPF19, STMN3, ZPR1, P2RX5, ST3GAL1, USP33, MTNAP1,
OASL, RORA, SYCE3, ESRP1, SMPD3, SLC12A4, MCL1, MPI, IRF3, APOC2, AKAP8L, ADAM22, SP140L, CTNNA1, INTS14, RALY, MGAT4B, YEATS2, OAS3, SLC25A5, ESYT2, NPAT, CCL27, CYB561D1, ITGB5,
TMEM216, MRPL48, FOLR3, NFKBIZ, MEPCE, SLC25A29, EPC2, CYB5A, SMG5, GTF2F1, NIP7, RPLP1, KMT5A, PRPS1, INPP4A, TTR, EFEMP2, SRP14, TOR2A, ZNF100, PSME2, ROBO1, FAM8A1, TMEM217, WDR82,
ROM1, GDPGP1, ARF4, NUB1, TPI1, ERICH1, TK2, RPL6, NAE1, GKAP1, NGRN, SHC2, ASH2L, AZIN1, ABCF3, FGGY, PIK3C3, KLHL24, PTPN6, PIGM, RABL6, FBXL17, NETO2, PDCL3, NANS,
HIP1R, COQ10A, ZNF260, FBXW5, SLFN5, CPE, CLDN1, ZBTB34, MOB1A, PSMG4, MAPDA, UBXN2A, HMGXB4, NIPSNAP2, DNAL4, EML6, PPIL6, SSR1, EXD1, DPH3, TBCE, ZNF625-ZNF20, IRX5, YME1L1, TRMT112
